Organism: Homo sapiens
Source: ChEA3 tissue library, heart
Content: genes co-expressed with the factor in samples of this tissue

Co-expressed genes (300):
DLL3, CER1, MIXL1, DKK4, WNT3A, FGF17, TNS4, NOTUM, EVX1, SHISAL2B, MESP2, MSGN1, LZTS1, TBXT, NTS, HMX1, MEPE, MESP1, GAPDHP46, SP5, GAPDHP37, GSC, RIPPLY2, HPDL, GRP,
LHX1, MIR9-1HG, CDX4, CHGA, EOMES, GAL, GAPDHP44, GLIPR1L1, WNT8A, TMPRSS11E, GAPDHP63, KCNF1, TAGLN3, RP11-44N17.1, GAPDHP29, SNAI1, CYP26A1, FZD10, CTD-2311M21.2, ARHGAP40, ZAP70, MMP9, PYDC1, ADRA2C, KCNK17,
CA2, RFPL2, ZIC2, CNGA4, DLX2, SPATA16, DRD5, CDX1, KRT16P1, RRP9, PRR23D1, FGF4, LLNLF-173C4.2, PDE6G, BARX1, SFN, RPSAP53, NUDT15, BCL2L12, TCF7, APLNR, CAPG, AC019097.7, C1orf94, EBI3,
CDC20P1, AC018738.2, TUBB2B, RP11-147K6.2, HSPA8P8, CTB-147C22.3, LGALS7B, OR52A1, MAGEB17, ETV4, CRYBB1, TRBC2, KRT16P3, CD1D, UBE2SP2, KRT16P2, SLC32A1, PKM, ADGRB1, TUBB2A, GRM4, CNTFR, PRELID1P1, LSR, GAPDHP65,
RPSAP11, UPP1, NECAB2, KIF21B, RP4-765C7.2, TMEM132D, VRTN, GNG4, KCNQ2, HLA-G, KCNG1, RTBDN, RP11-34P13.15, TUBB3, SNCB, SYT5, HMGA1P1, EEF1A1P17, SEMG1, SOX14, SOCS1, PLSCR2, NCAN, SMIM24, LIMD2,
RPL17P20, CDC20, PTPRN, PALM3, RPL5P8, CLMB, CTC-458A3.1, GBX2, PLAU, MATN4, PGK1P2, SP7, VGF, HMGA1, SUSD3, TUBB8B, RP11-543B16.2, PPP2R2C, CDX2, EPHA1, DPEP3, ZFP42, MSX1, ALYREF, PKP3,
PYCARD, ZNF165, MMP13, FSCN1, GMPSP1, RPL3P2, RP11-166J22.1, RPL29P2, GALNT14, RPL10L, TEDC2, KLC3, RPL8, RAX, GPR143, RBP1, RAB38, AC007365.4, EMX1, EPHX3, LLNLF-176F2.1, CRYGD, LTB, GALE, TUBB8P6,
RP11-169K16.8, PSRC1, BSCL2, KREMEN2, FKBP1B, MTFP1, ENTPD2, FBL, PKMYT1, F2RL1, CLDN3, CTA-351J1.1, SSC4D, PPIAP31, UNC5A, CRMP1, RP11-538P18.1, NODAL, RCE1, RP11-104D3.2, GARIN1B, CLDN6, ZNF581, RPS6KA1, SNRPB,
C19orf84, C11orf98, PRR23D2, LYPLA2, NUDT1, ST14, SNRPA, CD164L2, GRIK4, ENO1, CORO2A, GAPDHP51, GABRD, RPL7AP66, PRSS8, DRC7, AADACL3, RP11-371A22.1, PES1, UBBP1, ENO2, EEF1A1P34, RTN4R, CKMT1A, GDAP1L1,
SLC25A22, RP11-343B5.1, LMTK3, SLC7A10, ABRACL, MATK, RPS2, ORAI1, FOXH1, RNASEH2A, LRRC3, SPANXC, CLDN7, RP11-126D17.1, SH2D3A, TUBB2BP1, RP11-759L5.2, STX3, POU2F3, ELMO3, EEF1GP1, FBXO2, RP11-356M20.1, LSM2, AC079250.1,
RPS4XP19, RP11-296A18.5, CCDC137, CDA, STMN4, IFITM1, RPS23P7, SEPHS1, SPINT1, FABP5P1, PPP1R17, POP7, CTB-102L5.4, CRABP1, KRTCAP3, NKX1-2, TLX3, CHRNA9, KDF1, LCK, KCNK5, NGEF, GAD1, AC083899.3, ALPL,
DUSP5, CDC42BPG, UBE2C, SOX15, LPO, CKMT1B, TMEM216, TCERG1L, GAL3ST1, WDR18, GAPDH, ACTG1, FUOM, RP11-554D14.4, OCIAD2, NPM1P9, ATP8B3, AC016712.2, RP11-51O6.1, RP11-516A11.1, PYM1, SLC39A1, EEF1A1P12, PAEP, PADI3

Transcription factor: TBX6 (T-box transcription factor 6)
